Organism: Homo sapiens
Source: miEAA, NPInter mature

microRNAs (1):
hsa-miR-106a-3p

microRNA set: RP11-513G11.1
